DNMT1 (Homo sapiens): relations recorded in curated interaction databases

DNMT1 interacts with ACE2 (BioGRID) [PMID 34709727, 36057605]; ADIPOQ (BIND) [PMID 15688037]; AKT1 (IntAct/DIP/BioGRID) [PMID 21151116]; APEX1 (BioGRID) [PMID 28986522, 34079125]; ARL11 (BioGRID) [PMID 35844135]; ARPC4 (BIND) [PMID 15688037]; ATG16L1 (BioGRID) [PMID 30196744]; B9D2 (IntAct/BioGRID) [PMID 26638075]; BAZ2A (BioGRID) [PMID 16085498]; BCOR (BioGRID) [PMID 23658227]; BDNF (BioGRID) [PMID 25476119]; BIRC3 (BioGRID) [PMID 30948266]; BLTP3A (BioGRID) [PMID 29691401]; BLTP3B (BioGRID) [PMID 29691401]; BRAP (IntAct/BioGRID) [PMID 25820252]; BRCA1 (BioGRID) [PMID 25184681]; BRD1 (IntAct/BioGRID) [PMID 27142060]; BRD2 (BioGRID) [PMID 30554943]; BRD3 (BioGRID) [PMID 30554943]; BRD4 (BioGRID) [PMID 30554943, 31239290, 32416067]; BRD7 (BioGRID) [PMID 30940648]; BSG (BioGRID) [PMID 34709727]; CBX1 (BioGRID/HPRD) [PMID 12711675]; CBX3 (BioGRID) [PMID 34079125]; CBX5 (BioGRID) [PMID 12867029, 17470536].
DNMT1 interacts with CBX6 (IntAct/BioGRID) [PMID 21282530]; CCDC14 (BIND) [PMID 15688037]; CCNB1 (BioGRID) [PMID 27030811]; CCND1 (BIND/BioGRID) [PMID 15870696, 21654808]; CCNF (BioGRID) [PMID 36114006]; CD274 (BioGRID) [PMID 32941674]; CDC14B (IntAct/BioGRID) [PMID 27880917]; CDK2 (IntAct/BioGRID) [PMID 26496610]; CDK5 (BioGRID) [PMID 26602018]; CDK5R1 (BioGRID) [PMID 26602018]; CDKL4 (BioGRID) [PMID 26186194]; CENPA (BioGRID) [PMID 34079125]; CHD4 (BioGRID) [PMID 21670149, 23708667]; CHEK1 (BioGRID) [PMID 17991895, 20940144]; CLASP2 (BIND) [PMID 15688037]; COPS2 (BioGRID) [PMID 29691401]; CSGALNACT1 (BioGRID) [PMID 33961781]; CSNK2B (IntAct/BioGRID) [PMID 21900206]; CTBP1 (BioGRID) [PMID 17972916]; CTBP2 (BioGRID) [PMID 30585266]; CTDSPL (BIND) [PMID 15688037]; CTNNB1 (IntAct/BioGRID) [PMID 25753001, 33643786]; CUL3 (BioGRID) [PMID 35563538]; CUL4A (IntAct/BioGRID) [PMID 29691401]; CUL4B (IntAct/BioGRID) [PMID 24292684, 29691401].
DNMT1 interacts with CXXC1 (BioGRID) [PMID 18680430]; CYP8B1 (BIND) [PMID 15870696]; DAXX (BioGRID/HPRD) [PMID 10444590, 14978102, 23038753, 23548901, 32545337]; DCAF5 (IntAct/BioGRID) [PMID 29691401]; DDB1 (IntAct/BioGRID) [PMID 24292684, 29691401]; DDRGK1 (BioGRID) [PMID 32807901]; DDX11 (BioGRID) [PMID 31097223]; DMAP1 (BIND/BioGRID/HPRD) [PMID 10888872, 14734556, 14978102, 33961781]; DNAJB14 (BioGRID) [PMID 33957083]; DNAJB6 (BioGRID) [PMID 33957083]; DNAJC15 (BioGRID) [PMID 33957083]; DNAJC16 (BioGRID) [PMID 33957083]; DNAJC18 (BioGRID) [PMID 33957083]; DNAJC19 (BioGRID) [PMID 33957083]; DNAJC2 (BioGRID) [PMID 26344197]; DNAJC25 (BioGRID) [PMID 33957083]; DNAJC27 (BioGRID) [PMID 33957083]; DNAJC30 (BioGRID) [PMID 33957083]; DNMT3A (BIND/BioGRID/HPRD) [PMID 12145218, 21406692, 29691401]; DNMT3B (BIND/IntAct/BioGRID/HPRD) [PMID 12145218, 12867029, 15120635, 21406692, 22094255, 27728808 and 1 more]; DYNLL1 (HPRD) [PMID 14760703]; E2F1 (BioGRID/HPRD) [PMID 10888886]; E2F5 (HPRD) [PMID 7760804]; E2F6 (BioGRID) [PMID 23082233]; EED (IntAct/BioGRID/HPRD) [PMID 16357870, 22094255].
DNMT1 interacts with EEF1A1 (IntAct/BioGRID) [PMID 21653829]; EFTUD2 (BioGRID) [PMID 28515276]; EHMT1 (BioGRID) [PMID 34588438]; EHMT2 (BioGRID) [PMID 17085482, 23708667, 33465813]; ENSA (IntAct/BioGRID) [PMID 21653829]; EP300 (BioGRID) [PMID 33742100]; EPHA3 (BIND) [PMID 15688037]; ESR1 (BIND) [PMID 15870696]; EZH2 (IntAct/BioGRID/HPRD) [PMID 16357870, 21378168, 22094255, 28068325, 31130994, 35257481]; FBP1 (BioGRID) [PMID 34854226]; FBXW7 (BioGRID) [PMID 33658012]; FHIT (BIND) [PMID 15688037]; FKBP4 (BioGRID) [PMID 26602018]; FOXA1 (BioGRID) [PMID 27926873]; FZR1 (BioGRID) [PMID 33306668]; GAD1 (BioGRID) [PMID 25476119]; GADD45A (BioGRID) [PMID 22135303]; GAP43 (BIND) [PMID 15688037]; GCN1 (BioGRID) [PMID 26344197]; GSK3B (IntAct/BioGRID) [PMID 21900206]; H2AC20 (BioGRID) [PMID 26065575]; H2AX (IntAct) [PMID 22094255, 27728808]; H2BC10 (BioGRID) [PMID 34079125]; H2BC3 (BioGRID) [PMID 32884836]; H2BC4 (BioGRID) [PMID 34079125].
DNMT1 interacts with H2BC6 (BioGRID) [PMID 34079125]; H2BC7 (BioGRID) [PMID 34079125]; H2BC8 (BioGRID) [PMID 34079125]; H2BC9 (IntAct/BioGRID) [PMID 30021884]; H3-3A (BioGRID) [PMID 36089195]; H3-3B (BioGRID) [PMID 36089195]; H3-4 (BioGRID) [PMID 26065575, 30104358]; H3C1 (IntAct/BioGRID) [PMID 26527279, 29568061, 32144273, 32884836, 34079125, 36089195]; H3C10 (IntAct/BioGRID) [PMID 26527279, 29568061, 32144273, 32884836, 34079125, 36089195]; H3C11 (IntAct/BioGRID) [PMID 26527279, 29568061, 32144273, 32884836, 34079125, 36089195]; H3C12 (IntAct/BioGRID) [PMID 26527279, 29568061, 32144273, 32884836, 34079125, 36089195]; H3C2 (IntAct/BioGRID) [PMID 26527279, 29568061, 32144273, 32884836, 34079125, 36089195]; H3C3 (IntAct/BioGRID) [PMID 26527279, 29568061, 32144273, 32884836, 34079125, 36089195]; H3C4 (IntAct/BioGRID) [PMID 26527279, 29568061, 32144273, 32884836, 34079125, 36089195]; H3C6 (IntAct/BioGRID) [PMID 26527279, 29568061, 32144273, 32884836, 34079125, 36089195]; H3C7 (IntAct/BioGRID) [PMID 26527279, 29568061, 32144273, 32884836, 34079125, 36089195]; H3C8 (IntAct/BioGRID) [PMID 26527279, 29568061, 32144273, 32884836, 34079125, 36089195]; H4C1 (IntAct/BioGRID) [PMID 30021884, 30804502]; H4C11 (IntAct/BioGRID) [PMID 30021884, 30804502]; H4C12 (IntAct/BioGRID) [PMID 30021884, 30804502]; H4C13 (IntAct/BioGRID) [PMID 30021884, 30804502]; H4C14 (IntAct/BioGRID) [PMID 30021884, 30804502]; H4C15 (IntAct/BioGRID) [PMID 30021884, 30804502]; H4C16 (IntAct/BioGRID) [PMID 30021884, 30804502]; H4C2 (IntAct/BioGRID) [PMID 30021884, 30804502].
DNMT1 interacts with H4C3 (IntAct/BioGRID) [PMID 30021884, 30804502]; H4C4 (IntAct/BioGRID) [PMID 30021884, 30804502]; H4C5 (IntAct/BioGRID) [PMID 30021884, 30804502]; H4C6 (IntAct/BioGRID) [PMID 30021884, 30804502]; H4C8 (IntAct/BioGRID) [PMID 30021884, 30804502]; H4C9 (IntAct/BioGRID) [PMID 30021884, 30804502]; HDAC1 (IntAct/BioGRID/HPRD) [PMID 7760804, 10615135, 10888886, 12473678, 15870198, 17707923 and 9 more]; HDAC2 (BIND/BioGRID/HPRD) [PMID 10888872, 17967891, 21670149, 23708667]; HDAC3 (BioGRID) [PMID 21670149]; HDLBP (BioGRID) [PMID 36244648]; HELLS (BioGRID) [PMID 17967891]; HESX1 (BIND) [PMID 15688037]; HIC1 (BioGRID) [PMID 27720955]; HMGB1 (HPRD) [PMID 11748221]; HSCB (BioGRID) [PMID 33957083]; HSPA4 (BioGRID) [PMID 21745816]; HSPA5 (BioGRID) [PMID 21745816]; HSPA8 (BioGRID) [PMID 32687490]; IFI16 (IntAct/BioGRID) [PMID 25665578]; IFNW1 (BIND) [PMID 15870696]; JUN (IntAct) [PMID 25609649]; KAT2B (IntAct) [PMID 21947282]; KAT5 (BioGRID) [PMID 21045206, 29268763]; KCNAB1 (BIND) [PMID 15688037]; KDM1A (BioGRID) [PMID 21670149, 22278882, 31130994].
DNMT1 interacts with L3MBTL3 (IntAct/BioGRID) [PMID 29691401]; LASP1 (BioGRID) [PMID 25982273]; LCOR (IntAct) [PMID 35914814]; LMBR1L (BioGRID) [PMID 31073040]; LRRC31 (BioGRID) [PMID 33005030]; LTF (BIND) [PMID 15688037]; MANF (BIND) [PMID 15688037]; MAPKAPK3 (BIND) [PMID 15688037]; MBD2 (IntAct/BioGRID/HPRD) [PMID 10947852, 27593931]; MBD3 (BioGRID/HPRD) [PMID 10947852, 21670149]; MCRIP1 (IntAct/BioGRID) [PMID 21653829]; MECP2 (BioGRID) [PMID 12473678]; METAP2 (BioGRID) [PMID 35831314]; MKRN2 (BIND) [PMID 15688037]; MLH1 (BIND) [PMID 15688037]; MME (BIND) [PMID 15688037]; MOB3C (BioGRID) [PMID 37536630]; MRTFA (BioGRID) [PMID 25854163]; MTA1 (IntAct/BioGRID) [PMID 21670149, 23708667, 26344197, 27728808]; MTA2 (IntAct/BioGRID) [PMID 21670149, 23708667, 27728808]; MYC (BioGRID) [PMID 29467282, 30415952, 36424410]; MYCN (BioGRID) [PMID 23280764]; MYH14 (IntAct/BioGRID) [PMID 26496610]; NAA40 (BioGRID) [PMID 33916271]; NCOR1 (BioGRID) [PMID 30463901].
DNMT1 interacts with NFX1 (BioGRID) [PMID 31059266]; NGRN (IntAct/BioGRID) [PMID 21653829]; NR2C1 (BioGRID) [PMID 21670149]; NR2C2 (BioGRID) [PMID 21670149, 30463901]; NRIP1 (IntAct/BioGRID) [PMID 17972916]; NTRK1 (BioGRID) [PMID 25921289]; PAK4 (IntAct) [PMID 29100370]; PARP1 (IntAct/BioGRID) [PMID 23708667, 27728808, 34079125, 34854226]; PAX6 (BioGRID) [PMID 34459131]; PCLAF (BioGRID) [PMID 21628590, 32144273]; PCNA (BIND/IntAct/BioGRID/HPRD) [PMID 9302295, 10888872, 12171929, 12354094, 20613874, 20940144 and 6 more]; PEBP1 (IntAct/BioGRID) [PMID 21653829]; PHC2 (IntAct/BioGRID) [PMID 21653829]; PHF20L1 (IntAct/BioGRID) [PMID 29691401]; PICK1 (IntAct/BioGRID) [PMID 21653829]; PLEKHA4 (BioGRID) [PMID 31091453]; POLD3 (BioGRID) [PMID 21670149]; POPDC2 (BIND) [PMID 15688037]; PRKAA2 (BioGRID) [PMID 28143904]; PRKN (BioGRID) [PMID 35256949, 35509820]; PTPRG (BIND) [PMID 15688037]; PXK (BIND) [PMID 15688037]; PYHIN1 (BioGRID) [PMID 25665578]; RAD9A (BioGRID) [PMID 20940144]; RAF1 (BioGRID) [PMID 36244648].
DNMT1 interacts with RARB (BIND) [PMID 15688037]; RB1 (BIND/BioGRID/HPRD) [PMID 10888886, 11847125, 23280764, 35831314]; RBBP4 (BioGRID) [PMID 21670149]; RBBP7 (BioGRID) [PMID 28143904]; RBL2 (HPRD) [PMID 7760804]; RBM15 (BioGRID) [PMID 25854163]; RBMS3 (BIND) [PMID 15688037]; RBSN (BIND) [PMID 15688037]; RELB (BioGRID) [PMID 23548901]; RELN (BioGRID) [PMID 25476119]; RGS6 (BioGRID/HPRD) [PMID 14734556]; RNF4 (BioGRID) [PMID 29634367]; RPL23A (BIND) [PMID 15688037]; RPS27A (DIP) [PMID 19282482, 21151116]; RPS6KA6 (IntAct/BioGRID) [PMID 21900206]; RUNX1 (BioGRID) [PMID 15735013, 28533407]; RUNX1T1 (BioGRID) [PMID 15735013]; SCHIP1 (BIND) [PMID 15688037]; SETD7 (IntAct/DIP/BioGRID) [PMID 19282482, 21151116]; SH3KBP1 (BioGRID) [PMID 19531213]; SHQ1 (BIND) [PMID 15688037]; SIRT1 (IntAct/BioGRID) [PMID 21947282, 22094255, 34163012]; SIRT7 (BioGRID) [PMID 22586326]; SLU7 (BioGRID) [PMID 34331453]; SMARCA5 (BioGRID) [PMID 15313181].
DNMT1 interacts with SNAI1 (BioGRID) [PMID 26794444, 28067227, 35506169]; SNHG1 (BioGRID) [PMID 37052262]; SNRPG (BioGRID) [PMID 21745816]; SP1 (BioGRID) [PMID 17124180]; SP3 (BioGRID) [PMID 17124180]; SPDYE4 (IntAct) [PMID 35016035]; SQSTM1 (BioGRID) [PMID 33545068]; SSR3 (BIND) [PMID 15688037]; STAT3 (BioGRID) [PMID 15870198, 25854163]; STING1 (IntAct) [PMID 29251827]; SUMO2 (BioGRID) [PMID 32786267]; SUV39H1 (BioGRID/HPRD) [PMID 7760804, 12711675, 17085482]; SUZ12 (IntAct/BioGRID) [PMID 21378168, 22094255, 27634302]; TADA3 (BIND) [PMID 15688037]; TERF2IP (BioGRID) [PMID 34079125]; TFF1 (BIND) [PMID 15870696]; TFF2 (BIND) [PMID 15870696]; TFF3 (BIND) [PMID 15870696]; TGFBR2 (BIND) [PMID 15688037]; TGOLN2 (BioGRID) [PMID 35696571]; TM4SF4 (BIND) [PMID 15688037]; TMC6 (BioGRID) [PMID 30938030]; TNIP2 (BioGRID) [PMID 27609421]; TOPBP1 (BIND) [PMID 15688037]; TP53 (BioGRID) [PMID 17991895, 23038753, 32807901].
DNMT1 interacts with TREX1 (BIND) [PMID 15688037]; TRIM27 (IntAct/BioGRID/HPRD) [PMID 16169070]; TRIM28 (BioGRID) [PMID 21670149, 22055183, 29955894, 35831314]; TRIM3 (IntAct/BioGRID) [PMID 21653829]; TRIM67 (BioGRID) [PMID 36215168]; TSG101 (HPRD) [PMID 10888872]; UBA52 (DIP) [PMID 19282482, 21151116]; UBB (DIP/BioGRID) [PMID 19282482, 21151116, 29471350]; UBC (IntAct/DIP) [PMID 19282482, 21151116, 24001151]; UBE3A (BioGRID) [PMID 29511261]; UCHL1 (BioGRID) [PMID 32120844]; UHRF1 (IntAct/BioGRID) [PMID 17673620, 17934516, 19798101, 19800870, 19943104, 20613874 and 16 more]; UHRF2 (BioGRID) [PMID 22064703, 27114453, 29691401]; USP7 (IntAct/BioGRID) [PMID 19615732, 21045206, 21268065, 21745816, 22411829, 25753001 and 7 more]; VCAM1 (IntAct) [PMID 22623428]; VHL (BIND) [PMID 15688037]; VIRMA (BioGRID) [PMID 29507755]; WDR5 (BioGRID) [PMID 33022573]; WT1 (BioGRID) [PMID 21378168]; XRCC6 (BioGRID) [PMID 30585729]; YWHAE (IntAct/BioGRID) [PMID 31980649]; YWHAG (IntAct/BioGRID) [PMID 36931259]; YWHAH (IntAct/BioGRID) [PMID 36931259]; YWHAQ (BioGRID) [PMID 15161933]; YWHAZ (IntAct/BioGRID) [PMID 15161933, 35271311].
DNMT1 interacts with ZBTB7A (BioGRID) [PMID 23658227]; ZDHHC5 (IntAct) [PMID 31402609]; ZFP57 (BioGRID) [PMID 22055183]; ZFR (BioGRID) [PMID 26344197]; ZNF263 (BioGRID) [PMID 32051553]; ZNF330 (BioGRID) [PMID 34079125]; ZRANB1 (BioGRID) [PMID 35944360].
DNMT1 is in a complex with BAZ2A (CORUM) [PMID 16085498]; CTNNB1 (CORUM) [PMID 25753001]; DAXX (CORUM) [PMID 14978102]; DMAP1 (CORUM) [PMID 14734556, 14978102]; DNMT3B (CORUM) [PMID 16085498]; E2F1 (CORUM) [PMID 10888886]; E2F4 (CORUM) [PMID 12789259]; E2F5 (CORUM) [PMID 12789259]; EHMT2 (CORUM) [PMID 17085482]; HDAC1 (CORUM) [PMID 10888886, 12789259, 16085498]; PCNA (CORUM) [PMID 17085482]; RB1 (CORUM) [PMID 10888886]; RBL2 (CORUM) [PMID 12789259]; RGS6 (CORUM) [PMID 14734556]; SETDB1 (CORUM) [PMID 24623306]; SUV39H1 (CORUM) [PMID 12789259]; TRIM28 (CORUM) [PMID 24623306]; ZNF304 (CORUM) [PMID 24623306].